Disease: lichen planus
Species: Rattus norvegicus
Database: Alliance of Genome Resources disease annotations
Description: A lichen disease that is located in skin, located in tongue or located in oral mucosa, which presents itself in the form of papules, lesions or rashes.
Identifier: DOID:9201
Synonyms: lichen ruber planus; lichen rubra planus
Parent terms: is a lichen disease
Evidence codes: IEA electronic annotation

Associated genes (4):
- Cat (catalase): marker via orthology, IEA based on CAT (Hsa)
- Cd40 (CD40 molecule): marker via orthology, IEA based on CD40 (Hsa)
- Cd40lg (CD40 ligand): marker via orthology, IEA based on CD40LG (Hsa)
- Ripk1 (receptor interacting serine/threonine kinase 1): marker via orthology, IEA based on RIPK1 (Hsa)
